Organism: Homo sapiens
Source: Biocyc, Enrichment Map gene sets

Genes (3):
LCT, GLB1, GLB1L3

Pathway: lactose degradation III
Identifier: BGALACT-PWY
